CARF (calcium responsive transcription factor)
Homo sapiens, ChEA3 tissue library, all tissues

Content: genes co-expressed with the factor in samples of this tissue

Co-expressed genes (300):
RP11-151G12.2, KCTD4, FBXL2, TRIM4, STAT4, RGS17, RPS20P15, RP11-606P2.1, MTCYBP32, RBM11, THAP6, KLHL23, N4BP2L2, FAM169A, TENT5A, TCF23, SPATA6L, SYDE2, BBS1, AGO3, RP11-211N8.3, RP1-76C18.1, RAD51D, RP5-1000K24.2, ZNF492,
DCDC1, ZNF382, FGF14, TMEM67, CCDC66, ZBTB25, C2orf92, DDX25, TMEM236, AC016292.3, PATE4, DNAI4, SDHCP4, FOXL2NB, AC008565.1, PKD1L2, PHC3, WNT2B, AP4S1, RIN2, ZNF451, RP11-307A17.2, ARHGAP15, CCDC7, RAX2,
EFCAB6, MTND5P26, ENOSF1, GTF2IP7, RP11-231P20.2, C2orf66, HELB, CFAP54, MCF2L2, PPP5D1P, PCDHGA8, PDE6A, ZNF793, AP006285.1, AP006285.2, GDA, CATSPERG, CTC-281F24.3, C2orf81, ASPA, RPL5P15, FBXO48, ENPP2, AC244489.1, NALCN,
ZNF527, HTN1, TOGARAM2, ZNF570, MBD5, ZSCAN22, ZNF37BP, SCIN, NPIPA5, LDHAL6CP, SPDYE7P, NXNL2, ANKRD36, ZNF250, CFAP97D1, PCDHB4, DZANK1, WHAMMP3, CFAP69, ZNF572, RP3-347M6.2, MTFMT, TSLIG3C, OLA1P3, DNAH7,
NPIPA8, TMEM213, MTHFD2L, CFAP47, CEP126, RP11-226E21.4, RNFT2, TEX9, POLG2, ZBTB8B, CCDC169, FAM221A, KCNE4, SLC19A4P, RP11-453N18.1, CTD-2140B24.4, TP53BP1, FAM228B, ZNF726, TMPRSS11BNL, PROX2, EFCAB3, TVP23A, NPFFR1, AK3,
CEACAM22P, CCDC158, CPLX4, FSIP1, ASB3, RP11-266L9.1, DIPK1A, KCNV1, UGGT2, SLC38A4, LCLAT1, PCDHA10, TEX35, YWHAQP5, STRC, ADGRD2, HCAR1, MORN3, CCDC30, USHBP1, IZUMO2, CCDC149, RP11-420B22.2, MTND4P30, CCDC122,
MPV17L, ZNF568, DPY19L1P2, DRC8, PCDHB11, PGBD2, AGBL4, RNF152, CABP4, RPS6KA5, CSPG4P12, ZNF280D, POLN, BZW1P1, PRDM7, RP11-9J18.1, DAPK2, RADX, GPR171, OR7D2, RP1-217P22.2, RP11-169L17.3, CENPQ, SPAG16, PIAS2,
ZFYVE16, CMB9-22P13.1, TCEANC2, SMIM31, INTU, ACOT11, RP11-515E23.1, PCSK2, OPRD1, GPR137C, AP002962.1, PTCHD3, SPMIP6, JKAMP, THAP5, ATP6AP1L, ATP8A2P2, STK33, SLFN12L, NUGGC, ICA1L, TRIM73, AL645728.1, MAPK10, SANBR,
ZNF785, LRIG2, SLC9A4, PDS5B, WWOX, PCDHA4, GALC, GSTO2, KIAA2012, EFCAB12, SPATA1, PLIN5, ANKLE1, CYB5R5, MEIOC, ZC3H12D, WTIP, TCTN2, POU5F2, SGK3, ZNF471, PAAF1, CH17-5A7.1, RP11-153M7.3, PCNX4,
CCDC62, SAG, USP32P2, SGSM1, CA5B, CDKL5, ZNF90P3, RP11-460G11.2, TRIM46, RGPD5, CNR2, TCAF2, RALGAPA1, TMEM38B, RSPH3, ABHD15, ZNF713, DYNAP, PRORY, CHRM5, CEP19, CATSPER2, INO80C, FLACC1, TIGD1,
KBTBD3, CCDC90B, IGSF22, MRPS31P5, GRM6, ZNF556, HRH4, KCNG4, FAM227A, ZNF283, PALS2, LHFPL5, STMND1, ZNF835, ATP9B, YAF2, LPAL2, LRRC74B, WHAMM, PACRGL, RP11-597G23.1, HTRA4, KCTD19, FAP, FRK,
RUFY3, SEC14L3, XKR9, STAU2, LYPD5, MAGI2, SUZ12P1, CFAP68, RPAP2, SLC36A2, LRRC36, SHISA9, PCDHB1, TCP11L1, STK32A, HLA-L, WDR17, TMEM116, USP32P1, EFCAB5, BRAFP1, ZNF419, STPG1, ZNF626, PRXL2C
